Gastric inhibitory polypeptide receptor (GIPR)
Therapeutic Target Database, successful target

Gene: GIPR
Synonyms: Glucosedependent insulinotropic polypeptide receptor; GIPR
Class: GPCR secretin
Function: This is a receptor for GIP. The activity of this receptor is mediated by G proteins which activate adenylyl cyclase.

Drugs by highest clinical status
Approved: Tirzepatide
Phase 3: Retatrutide
Phase 2: AMG 133; LY3437943
Phase 1: LY3537021; LY3532226; SAR438335 (agonist); CT 868; CT-388
Discontinued in Phase 2: RG7697 (modulator); RG7685 (modulator)
